Organism: Homo sapiens
Source: Human Phenotype Ontology gene annotations

Genes with this phenotype in their diseases (65):
- ALG3 (ALG3 alpha-1,3- mannosyltransferase): ALG3-CDG (ORPHA:79321, very rare)
- ANAPC1 (anaphase promoting complex subunit 1): Rothmund-Thomson syndrome type 1 (ORPHA:221008, frequent)
- APC2 (APC regulator of Wnt signaling pathway 2): Sotos syndrome (ORPHA:821, very rare)
- ATP10A (ATPase phospholipid transporting 10A (putative)): Angelman syndrome due to imprinting defect in 15q11-q13 (ORPHA:411515, frequent)
- ATP7A (ATPase copper transporting alpha): Menkes disease (OMIM:309400, 1/1)
- BLM (BLM RecQ like helicase): Bloom syndrome (OMIM:210900, 1/1); Bloom syndrome (ORPHA:125, frequent)
- BLOC1S6 (biogenesis of lysosomal organelles complex 1 subunit 6): Hermansky-Pudlak syndrome 9 (OMIM:614171)
- BTNL2 (butyrophilin like 2): Sarcoidosis (ORPHA:797, occasional)
- CBS (cystathionine beta-synthase): Homocystinuria due to cystathionine beta-synthase deficiency (ORPHA:394, occasional); classic homocystinuria (OMIM:236200)
- CLCN7 (Cl-/H+ antiporter 7): hypopigmentation, organomegaly, and delayed myelination and development (OMIM:618541, 2/2)
- CTNS (cystinosin, lysosomal cystine transporter): nephropathic cystinosis (OMIM:219800, 2/2)
- DCPS (decapping enzyme, scavenger): Al-Raqad syndrome (OMIM:616459, 3/3)
- DCT (dopachrome tautomerase): oculocutaneous albinism type 8 (OMIM:619165, 2/2)
- DONSON (DNA replication fork stabilization factor DONSON): Meier-Gorlin syndrome 10 (OMIM:621528, 2/3)
- EPG5 (ectopic P-granules 5 autophagy tethering factor): Vici syndrome (OMIM:242840, 27/27); Vici syndrome (ORPHA:1493, very frequent)
- GATA1 (GATA binding protein 1): Congenital erythropoietic porphyria (ORPHA:79277, frequent)
- GNPTAB (N-acetylglucosamine-1-phosphate transferase subunits alpha and beta): mucolipidosis type II (OMIM:252500, 1/7)
- HLA-DRB1 (major histocompatibility complex, class II, DR beta 1): Sarcoidosis (ORPHA:797, occasional)
- HPS1 (HPS1 biogenesis of lysosomal organelles complex 3 subunit 1): Hermansky-Pudlak syndrome 1 (OMIM:203300, 3/3)
- HPS3 (HPS3 biogenesis of lysosomal organelles complex 2 subunit 1): Hermansky-Pudlak syndrome 3 (OMIM:614072)
- HPS6 (HPS6 biogenesis of lysosomal organelles complex 2 subunit 3): Hermansky-Pudlak syndrome 6 (OMIM:614075, 1/2)
- HRAS (HRas proto-oncogene, GTPase): linear nevus sebaceous syndrome (OMIM:163200)
- IKBKG (inhibitor of nuclear factor kappa B kinase regulatory subunit gamma): ectodermal dysplasia and immunodeficiency 1 (OMIM:300291, 1/1)
- KITLG (KIT ligand): Waardenburg syndrome 2F (OMIM:619947, 7/7)
- KLHL24 (kelch like family member 24): epidermolysis bullosa simplex 6, generalized, with scarring and hair loss (OMIM:617294, 14/14)
- KRAS (KRas proto-oncogene, GTPase): linear nevus sebaceous syndrome (OMIM:163200)
- KRT14 (keratin 14): Autosomal recessive generalized epidermolysis bullosa simplex (ORPHA:89838, occasional); Naegeli-Franceschetti-Jadassohn syndrome (ORPHA:69087, occasional); Autosomal dominant generalized epidermolysis bullosa simplex, severe form (ORPHA:79396, occasional)
- KRT5 (keratin 5): Autosomal recessive generalized epidermolysis bullosa simplex (ORPHA:89838, occasional); Autosomal dominant generalized epidermolysis bullosa simplex, severe form (ORPHA:79396, occasional)
- LAMTOR2 (late endosomal/lysosomal adaptor, MAPK and MTOR activator 2): primary immunodeficiency syndrome due to p14 deficiency (OMIM:610798)
- LIPE (lipase E, hormone sensitive type): LIPE-related familial partial lipodystrophy (OMIM:615980, 2/3)
- LRRC7 (leucine rich repeat containing 7): autosomal dominant intellectual developmental disorder 77 (OMIM:621415, 1/1)
- LYST (lysosomal trafficking regulator): Chediak-Higashi syndrome (OMIM:214500, 1/1); Chédiak-Higashi syndrome (ORPHA:167, very frequent)
- MAGEL2 (MAGE family member L2): Prader-Willi syndrome due to paternal deletion of 15q11q13 type 2 (ORPHA:177904, frequent); Prader-Willi syndrome due to paternal deletion of 15q11q13 type 1 (ORPHA:177901, frequent); Schaaf-Yang syndrome (ORPHA:398069, occasional); 2 more
- MC1R (melanocortin 1 receptor): oculocutaneous albinism type 2 (OMIM:203200); Oculocutaneous albinism type 2 (ORPHA:79432, frequent)
- MITF (melanocyte inducing transcription factor): Tietz syndrome (ORPHA:42665, very frequent)
- MLH1 (mutL homolog 1): mismatch repair cancer syndrome 1 (OMIM:276300, 3/18)
- MYO5A (myosin VA): Neuroectodermal melanolysosomal disease (ORPHA:33445, very frequent); Griscelli syndrome type 1 (OMIM:214450, 6/7)
- NDN (necdin, MAGE family member): Prader-Willi syndrome due to paternal deletion of 15q11q13 type 2 (ORPHA:177904, frequent); Prader-Willi syndrome due to paternal deletion of 15q11q13 type 1 (ORPHA:177901, frequent); Prader-Willi syndrome due to imprinting mutation (ORPHA:177910, very rare); 1 more
- NRAS (NRAS proto-oncogene, GTPase): linear nevus sebaceous syndrome (OMIM:163200)
- NSD1 (nuclear receptor binding SET domain protein 1): Sotos syndrome (ORPHA:821, very rare)
- OCA2 (OCA2 melanosomal transmembrane protein): Angelman syndrome due to maternal 15q11q13 deletion (ORPHA:98794, frequent); Prader-Willi syndrome due to paternal deletion of 15q11q13 type 2 (ORPHA:177904, frequent); Prader-Willi syndrome due to paternal deletion of 15q11q13 type 1 (ORPHA:177901, frequent); 3 more
- PCSK1 (proprotein convertase subtilisin/kexin type 1): Obesity due to prohormone convertase I deficiency (ORPHA:71528, frequent)
- POLH (DNA polymerase eta): Xeroderma pigmentosum variant (ORPHA:90342, very frequent)
- POMC (proopiomelanocortin): Obesity due to pro-opiomelanocortin deficiency (ORPHA:71526, frequent)
- PORCN (porcupine O-acyltransferase): focal dermal hypoplasia (OMIM:305600, 1/1)
- PPOX (protoporphyrinogen oxidase): Variegate porphyria (ORPHA:79473, occasional)
- RAB27A (RAB27A, member RAS oncogene family): Griscelli syndrome type 2 (OMIM:607624)
- RECQL4 (RecQ like helicase 4): Rothmund-Thomson syndrome type 2 (ORPHA:221016, very frequent)
- SIM1 (SIM bHLH transcription factor 1): SIM1-related Prader-Willi-like syndrome (ORPHA:398079, occasional)
- SLC17A5 (solute carrier family 17 member 5): free sialic acid storage disease, infantile form (OMIM:269920)
- SLC35A2 (solute carrier family 35 member A2): SLC35A2-CDG (ORPHA:356961, occasional)
- SLC45A2 (solute carrier family 45 member 2): Oculocutaneous albinism type 4 (ORPHA:79435, frequent)
- SNRPN (small nuclear ribonucleoprotein polypeptide N): Prader-Willi syndrome due to paternal deletion of 15q11q13 type 2 (ORPHA:177904, frequent); Prader-Willi syndrome due to paternal deletion of 15q11q13 type 1 (ORPHA:177901, frequent); Prader-Willi syndrome due to imprinting mutation (ORPHA:177910, very rare); 3 more
- SPTBN1 (spectrin beta, non-erythrocytic 1): developmental delay, impaired speech, and behavioral abnormalities (OMIM:619475, 1/29)
- TFE3 (transcription factor binding to IGHM enhancer 3): intellectual developmental disorder, X-linked, syndromic, with pigmentary mosaicism and coarse facies (OMIM:301066, 6/7)
- TOE1 (target of EGR1, exonuclease): pontocerebellar hypoplasia type 7 (OMIM:614969, 1/13)
- TYR (tyrosinase): oculocutaneous albinism type 1B (OMIM:606952); Oculocutaneous albinism type 1A (ORPHA:79431, very frequent); Oculocutaneous albinism type 1B (ORPHA:79434, very frequent)
- TYRP1 (tyrosinase related protein 1): Oculocutaneous albinism type 3 (ORPHA:79433, frequent)
- UBE3A (ubiquitin protein ligase E3A): Angelman syndrome due to maternal 15q11q13 deletion (ORPHA:98794, frequent); Angelman syndrome due to paternal uniparental disomy of chromosome 15 (ORPHA:98795, frequent); Angelman syndrome (OMIM:105830, 19/26); 2 more
- UROD (uroporphyrinogen decarboxylase): Hepatoerythropoietic porphyria (ORPHA:95159, frequent)
- UROS (uroporphyrinogen III synthase): congenital erythropoietic porphyria (OMIM:263700); Congenital erythropoietic porphyria (ORPHA:79277, frequent)
- WDR11 (WD repeat domain 11): intellectual developmental disorder, autosomal recessive 78 (OMIM:620237, 1/6)
- WDR73 (WD repeat domain 73): Galloway-Mowat syndrome 1 (OMIM:251300)
- XPC (XPC complex subunit, DNA damage recognition and repair factor): xeroderma pigmentosum group C (OMIM:278720)
- ZNF699 (zinc finger protein 699): DEGCAGS syndrome (OMIM:619488, 2/13)

Genes in whose patients this phenotype was looked for and not seen (1):
- EPG5 : neurodevelopmental disorder with parkinsonism or other movement abnormalities (OMIM:621506, 0/17)

Further genes annotated to more specific terms (144):
ABCB6, ABCC9, ACD, ACP5, ADAR, AIRE, ALK, ANTXR1, AP3B1, AP3D1, ARVCF, BLOC1S3, BLOC1S5, BRAF, BRCA1, BRCA2, BRIP1, BTK, CAV1, CCN2, CCR6, CD28, CHN1, CIB1, CLTRN,
COMT, COX7B, CRIPT, CTC1, CTLA4, CTSC, DDB2, DKC1, DNAJC21, DPP9, DTNBP1, EBP, EDN3, EDNRB, ERCC2, ERCC3, ERCC4, ERCC5, FAAP100, FANCA, FANCB, FANCC, FANCD2, FANCE, FANCF,
FANCG, FANCI, FANCL, FANCM, FAS, FERMT1, FGFR2, FGFR3, GALC, GP1BB, HCCS, HERC2, HIRA, HPS4, HPS5, IFNG, IL7, IRF5, JMJD1C, KIAA0319L, KIT, LMNA, LRMDA, MAD2L2, MAFB,
MKRN3, MKRN3-AS1, MLPH, MTOR, NDUFB11, NHP2, NOP10, NPAP1, NPM1, OCRL, PAH, PALB2, PARN, PAX3, PCNT, PIGN, POFUT1, POGLUT1, PSAP, PSENEN, PTEN, PTPN22, PWAR1, PWRN1, RAD51,
RAD51C, RAF1, RFWD3, RREB1, RTEL1, SALL4, SASH1, SEC24C, SKIC2, SKIC3, SLC24A5, SLC6A19, SLX4, SMO, SMS, SNAI2, SNHG14, SNORD115-1, SNORD116-1, SOX10, SOX5, TBX1, TCF4, TERC, TERT,
TINF2, TMC6, TMC8, TNFRSF1B, TP63, TSC1, TSC2, TWIST2, TYMS, UBE2A, UBE2T, UFD1, USB1, WRAP53, XPA, XRCC2, ZEB2, ZFX, ZPR1

Phenotype: Hypopigmentation of the skin
A reduction of skin color related to a decrease in melanin production and deposition.
Identifier: HP:0001010
Synonyms: Hypopigmentation; Hypopigmented skin; Patchy lightened skin
Parent terms: is a Abnormal skin pigmentation
Child terms with annotated genes: Hypopigmented skin patches (114); Partial albinism (10); Generalized hypopigmentation (38); Piebald skin depigmentation (2); Mixed hypo- and hyperpigmentation of the skin (14); Hypomelanotic macule (8); Absent skin pigmentation (5)
